Relations of Homo sapiens WSB1 in MSigDB transcription factor motif sets, through Pathway Commons

WSB1 has its expression controlled by AHR; E4F1; PAX3; YY1.